Set: PMC3086058__F1
Species: Homo sapiens
Database: Harmonizome dataset PFOCR Pathway Figure Associations 2023
Description: Representation of genes of the vascular endothelial growth factor (VEGF) signaling pathway and the sites at which bevacizumab, sorafenib, sunitinib, brivanib, and cilengitide are known to act (Pathway Figure Optical Character Recognition, )
Study: PMC3086058
Link: https://pfocr.wikipathways.org/figures/PMC3086058__F1.html
Set type: pathway

Genes (15):
- VEGFA (vascular endothelial growth factor A)
- CRK (CRK proto-oncogene, adaptor protein)
- GRB2 (growth factor receptor bound protein 2)
- RAF1 (Raf-1 proto-oncogene, serine/threonine kinase)
- KDR (kinase insert domain receptor)
- FLT1 (fms related receptor tyrosine kinase 1)
- NRP1 (neuropilin 1)
- TIMP3 (TIMP metallopeptidase inhibitor 3)
- CSK (C-terminal Src kinase)
- SOS1 (SOS Ras/Rac guanine nucleotide exchange factor 1)
- VEGFB (vascular endothelial growth factor B)
- FRS2 (fibroblast growth factor receptor substrate 2)
- PIGF (phosphatidylinositol glycan anchor biosynthesis class F)
- NOS3 (nitric oxide synthase 3)
- FGF2 (fibroblast growth factor 2)
